# rem

Organism: Homo sapiens
Source: Harmonizome dataset GeneRIF Biological Term Annotations
Set type: biological term
Association: gene-biological term associations from literature-supported statements describing functions of genes
Measurement: association by literature curation

Genes (12):
- CACNA1C (calcium voltage-gated channel subunit alpha1 C)
- CRH (corticotropin releasing hormone)
- CYP2D6 (cytochrome P450 family 2 subfamily D member 6 (gene/pseudogene))
- GCG (glucagon)
- HCRT (hypocretin neuropeptide precursor)
- HLA-DRB1 (major histocompatibility complex, class II, DR beta 1)
- IL6 (interleukin 6)
- NOS2 (nitric oxide synthase 2)
- PER3 (period circadian regulator 3)
- REM1 (RRAD and GEM like GTPase 1)
- SOD1 (superoxide dismutase 1)
- SOS1 (SOS Ras/Rac guanine nucleotide exchange factor 1)
